Set: LINC00229
Species: Homo sapiens
Database: Enrichr library lncHUB lncRNA Co-Expression
Set type: genes whose expression correlates most with the named gene across public RNA-seq samples
Resource: https://amp.pharm.mssm.edu/lnchub/

Genes (100):
- AADAC (arylacetamide deacetylase)
- ABCB11 (ATP binding cassette subfamily B member 11)
- ABHD1 (abhydrolase domain containing 1)
- ACSM5 (acyl-CoA synthetase medium chain family member 5)
- ADCY10 (adenylate cyclase 10)
- ADH1B (alcohol dehydrogenase 1B (class I), beta polypeptide)
- ADH1C (alcohol dehydrogenase 1C (class I), gamma polypeptide)
- ADH6 (alcohol dehydrogenase 6 (class V))
- AGMO (alkylglycerol monooxygenase)
- AKR1C4 (aldo-keto reductase family 1 member C4)
- ALAS1 (5'-aminolevulinate synthase 1)
- ALDH1L1 (aldehyde dehydrogenase 1 family member L1)
- ANG (angiogenin)
- ANGPTL3 (angiopoietin like 3)
- ANKFN1 (ankyrin repeat and fibronectin type III domain containing 1)
- AOX1 (aldehyde oxidase 1)
- APCS (amyloid P component, serum)
- APOC4 (apolipoprotein C4)
- AQP9 (aquaporin 9)
- ASPDH (aspartate dehydrogenase domain containing)
- ASPSCR1 (ASPSCR1 tether for SLC2A4, UBX domain containing)
- BOK (BCL2 family apoptosis regulator BOK)
- C4BPA (complement component 4 binding protein alpha)
- C4BPB (complement component 4 binding protein beta)
- C8A (complement C8 alpha chain)
- CCDC152 (coiled-coil domain containing 152)
- CCDC196 (coiled-coil domain containing 196)
- CES5A (carboxylesterase 5A)
- CFHR2 (complement factor H related 2)
- CFHR5 (complement factor H related 5)
- CPB2 (carboxypeptidase B2)
- CTNNBL1 (catenin beta like 1)
- CUX2 (cut like homeobox 2)
- CYP2C9 (cytochrome P450 family 2 subfamily C member 9)
- CYP2E1 (cytochrome P450 family 2 subfamily E member 1)
- CYP3A4 (cytochrome P450 family 3 subfamily A member 4)
- CYP3A43 (cytochrome P450 family 3 subfamily A member 43)
- CYP3A7-CYP3A51P (CYP3A7-CYP3A51P readthrough)
- CYP8B1 (cytochrome P450 family 8 subfamily B member 1)
- DCXR (dicarbonyl and L-xylulose reductase)
- EBPL (EBP like)
- F5 (coagulation factor V)
- FAM8A1 (family with sequence similarity 8 member A1)
- FBXO31 (F-box protein 31)
- FGA (fibrinogen alpha chain)
- FMO3 (flavin containing dimethylaniline monoxygenase 3)
- FMO4 (flavin containing dimethylaniline monoxygenase 4)
- FMO5 (flavin containing dimethylaniline monoxygenase 5)
- GALR3 (galanin receptor 3)
- GCKR (glucokinase regulator)
- GLUL (glutamate-ammonia ligase)
- GRHPR (glyoxylate and hydroxypyruvate reductase)
- HAO1 (hydroxyacid oxidase 1)
- HGD (homogentisate 1,2-dioxygenase)
- HJV (hemojuvelin BMP co-receptor)
- HLF (HLF transcription factor, PAR bZIP family member)
- HORMAD2 (HORMA domain containing 2)
- HPD (4-hydroxyphenylpyruvate dioxygenase)
- HPR (haptoglobin-related protein)
- HSD11B1 (hydroxysteroid 11-beta dehydrogenase 1)
- ISX (intestine specific homeobox)
- KCNU1 (potassium calcium-activated channel subfamily U member 1)
- LBX2 (ladybird homeobox 2)
- LIPC (lipase C, hepatic type)
- MASP2 (MBL associated serine protease 2)
- MTHFD1 (methylenetetrahydrofolate dehydrogenase, cyclohydrolase and formyltetrahydrofolate synthetase 1)
- MTTP (microsomal triglyceride transfer protein)
- NADK2 (NAD kinase 2, mitochondrial)
- NUDT6 (nudix hydrolase 6)
- NUDT7 (nudix hydrolase 7)
- PAH (phenylalanine hydroxylase)
- PKD2L1 (polycystin 2 like 1, transient receptor potential cation channel)
- PLG (plasminogen)
- PPP1R3G (protein phosphatase 1 regulatory subunit 3G)
- PREB (prolactin regulatory element binding)
- PROC (protein C, inactivator of coagulation factors Va and VIIIa)
- RABEPK (Rab9 effector protein with kelch motifs)
- RCL1 (RNA terminal phosphate cyclase like 1)
- RGSL1 (regulator of G protein signaling like 1)
- RHBG (Rh family B glycoprotein)
- SAXO1 (stabilizer of axonemal microtubules 1)
- SEC14L2 (SEC14 like lipid binding 2)
- SELENOP (selenoprotein P)
- SERPINC1 (serpin family C member 1)
- SLC16A11 (solute carrier family 16 member 11)
- SLC17A2 (solute carrier family 17 member 2)
- SLC25A42 (solute carrier family 25 member 42)
- SLC27A5 (solute carrier family 27 member 5)
- SLC2A2 (solute carrier family 2 member 2)
- SLC30A10 (solute carrier family 30 member 10)
- SLCO1B3 (solute carrier organic anion transporter family member 1B3)
- SLCO1B3-SLCO1B7 (SLCO1B3-SLCO1B7 readthrough)
- SULT2A1 (sulfotransferase family 2A member 1)
- TERB2 (telomere repeat binding bouquet formation protein 2)
- TTC38 (tetratricopeptide repeat domain 38)
- TTPA (alpha tocopherol transfer protein)
- UGT1A4 (UDP glucuronosyltransferase family 1 member A4)
- UGT2B10 (UDP glucuronosyltransferase family 2 member B10)
- ZNF385D (zinc finger protein 385D)
- ZNF648 (zinc finger protein 648)
